# extraction of mislocalized protein from mitochondrial outer membrane

Organism: Candida albicans SC5314
Source: Gene Ontology annotations
Aspect: biological process
Evidence codes: IBA biological aspect of ancestor

The removal of a mislocalized protein from the mitochondrial outer membrane.

Genes annotated directly (1):
- CAALFM_CR03640CA (uncharacterized protein): involved in, IBA

Identifier: GO:0140570
Synonyms: extraction of mislocalized protein from outer mitochondrion membrane
Parent terms: is a extraction of mislocalized protein from membrane
